Organism: Bos taurus
Source: Gene Ontology annotations
Aspect: biological process
Evidence codes: IEA electronic annotation

Genes annotated directly (1):
- FZD7 (frizzled class receptor 7): involved in, IEA

GO term: negative regulation of ectodermal cell fate specification
Any process that restricts, stops or prevents a cell from specifying into an ectoderm cell.
Identifier: GO:0042666
Synonyms: down regulation of ectodermal cell fate specification; down-regulation of ectodermal cell fate specification; downregulation of ectodermal cell fate specification; negative regulation of ectoderm cell fate specification; suppression of ectoderm cell fate; suppression of ectodermal cell fate
Parent terms: is a negative regulation of cell fate specification; is a regulation of ectodermal cell fate specification
Regulates: negatively regulates ectodermal cell fate specification
